# P00031 Inflammation mediated by chemokine and cytokine signaling pathway

Organism: Mus musculus
Source: miEAA, miRWalk Pathways mature

microRNAs (66):
mmu-let-7a-5p, mmu-let-7b-5p, mmu-miR-101a-3p, mmu-miR-106a-5p, mmu-miR-106b-5p, mmu-miR-122-5p, mmu-miR-124-3p, mmu-miR-133a-3p, mmu-miR-133a-5p, mmu-miR-136-5p, mmu-mir-137, mmu-miR-142a-3p, mmu-miR-143-3p, mmu-miR-145a-5p, mmu-miR-146a-5p, mmu-miR-148a-3p, mmu-miR-148b-3p, mmu-miR-149-5p, mmu-miR-150-5p, mmu-miR-152-3p, mmu-miR-155-5p, mmu-miR-15a-5p, mmu-miR-16-5p, mmu-miR-17-5p, mmu-miR-181a-5p,
mmu-miR-18a-5p, mmu-miR-190a-5p, mmu-miR-199a-3p, mmu-miR-19b-3p, mmu-miR-1a-3p, mmu-miR-205-5p, mmu-miR-20a-5p, mmu-miR-214-3p, mmu-miR-216a-5p, mmu-miR-217-5p, mmu-miR-219a-5p, mmu-miR-21a-5p, mmu-miR-22-3p, mmu-miR-223-3p, mmu-miR-24-3p, mmu-miR-26a-5p, mmu-miR-297a-5p, mmu-mir-29a, mmu-miR-29a-3p, mmu-miR-29b-3p, mmu-miR-29c-3p, mmu-miR-301b-3p, mmu-miR-30e-5p, mmu-miR-324-3p, mmu-miR-340-5p,
mmu-miR-34a-5p, mmu-miR-34b-5p, mmu-miR-362-5p, mmu-miR-375-3p, mmu-miR-425-5p, mmu-miR-451a, mmu-mir-483, mmu-miR-483-5p, mmu-miR-486a-5p, mmu-miR-541-5p, mmu-miR-709, mmu-miR-758-3p, mmu-miR-7b-5p, mmu-miR-883a-5p, mmu-miR-9-5p, mmu-miR-93-5p
